Organism: Saccharomyces cerevisiae S288C
Source: Gene Ontology annotations
Aspect: molecular function
Evidence codes: IBA biological aspect of ancestor; IDA direct assay; IEA electronic annotation

Genes annotated directly (1):
- HAM1 (nucleoside triphosphate pyrophosphohydrolase HAM1): enables, IDA PMID:22531138; IBA; IEA

GO term: XTP diphosphatase activity
Catalysis of the reaction: XTP + H2O = XMP + H+ + diphosphate.
Identifier: GO:0036222
Synonyms: XTP pyrophosphohydrolase activity; XTPase activity
Parent terms: is a nucleoside triphosphate diphosphatase activity
